DNM3 (Homo sapiens): relations recorded in curated interaction databases

DNM3 interacts with AARSD1 (IntAct) [PMID 25036637]; ABL1 (IntAct) [PMID 17474147]; ALMS1 (IntAct/BioGRID) [PMID 26186194, 28514442, 33961781]; AMIGO1 (BioGRID) [PMID 33961781]; AMPH (IntAct) [PMID 10542231]; BSG (IntAct/BioGRID) [PMID 26186194, 28514442, 33961781]; BTNL9 (BioGRID) [PMID 33961781]; CACYBP (IntAct) [PMID 25036637]; CDKAL1 (IntAct/BioGRID) [PMID 28514442, 33961781]; CMKLR1 (BioGRID) [PMID 33961781]; COL1A1 (BioGRID) [PMID 26186194, 33961781]; DISC1 (IntAct) [PMID 31413325]; DNAAF2 (BioGRID) [PMID 26186194]; DNM1 (IntAct/BioGRID) [PMID 26186194, 28514442, 33961781, 35271311]; DNM2 (IntAct/BioGRID) [PMID 26186194, 28514442, 33961781, 35271311]; DNMBP (IntAct/BioGRID) [PMID 26186194, 28514442, 32203420, 33961781]; DYNLL1 (HPRD) [PMID 14760703]; DYRK1A (IntAct) [PMID 35914814]; EFNA4 (BioGRID) [PMID 33961781]; EFNB1 (BioGRID) [PMID 33961781]; EFNB2 (IntAct/BioGRID) [PMID 26186194, 28514442, 33961781]; EP300 (BioGRID) [PMID 30110629]; FER (BioGRID) [PMID 9722593]; FGFR1 (BioGRID) [PMID 36736316]; FGFR2 (BioGRID) [PMID 36736316].
DNM3 interacts with FGFR3 (BioGRID) [PMID 36736316]; FGFR4 (BioGRID) [PMID 36736316]; FKBP5 (IntAct) [PMID 25036637]; FKBPL (IntAct) [PMID 25036637]; FNBP1 (IntAct) [PMID 15252009]; FXYD3 (BioGRID) [PMID 33961781]; FXYD6 (BioGRID) [PMID 33961781]; FYN (IntAct) [PMID 17474147]; GBE1 (BioGRID) [PMID 26344197]; GPM6A (BioGRID) [PMID 33961781]; GPR182 (BioGRID) [PMID 33961781]; GPR45 (BioGRID) [PMID 33961781]; GRB2 (IntAct/BioGRID) [PMID 19380743, 21706016, 28514442, 31980649, 33961781]; GYPA (IntAct/BioGRID) [PMID 28514442, 33961781]; GYPB (IntAct/BioGRID) [PMID 28514442, 33961781]; HAUS8 (IntAct/BioGRID) [PMID 26186194, 28514442, 33961781]; HCST (BioGRID) [PMID 33961781]; HECTD1 (BioGRID) [PMID 26186194]; HERC1 (BioGRID) [PMID 26186194]; HOMER1 (HPRD) [PMID 9808459]; HSF2 (IntAct) [PMID 25036637]; HSPA13 (IntAct) [PMID 35914814]; IGSF8 (BioGRID) [PMID 26186194]; IL1R2 (IntAct/BioGRID) [PMID 28514442, 33961781]; KIF11 (BioGRID) [PMID 26186194].
DNM3 interacts with KIF2C (IntAct/BioGRID) [PMID 26186194, 28514442, 33961781]; KLRC1 (BioGRID) [PMID 33961781]; LAMP1 (IntAct/BioGRID) [PMID 28514442, 33961781]; LYPD3 (IntAct/BioGRID) [PMID 26186194, 28514442, 33961781]; LYPD6 (IntAct/BioGRID) [PMID 26186194, 28514442, 33961781]; MAPT (IntAct) [PMID 35063084]; MKI67 (IntAct/BioGRID) [PMID 26949251]; MLF2 (IntAct) [PMID 25036637]; MND1 (BioGRID) [PMID 33961781]; MRPS18C (BioGRID) [PMID 33961781]; NUDCD3 (IntAct) [PMID 25036637]; NUFIP1 (BioGRID) [PMID 26186194]; PCNT (IntAct) [PMID 35914814]; PRKN (BioGRID) [PMID 35256949]; PSMD2 (IntAct) [PMID 25036637]; PTGES3L-AARSD1 (IntAct) [PMID 25036637]; RAPH1 (IntAct/BioGRID) [PMID 26186194, 28514442, 33961781]; RPE (BioGRID) [PMID 26344197]; S100A6 (BioGRID) [PMID 33961781]; SCN2B (IntAct/BioGRID) [PMID 26186194, 28514442, 33961781]; SERBP1 (BioGRID) [PMID 33961781]; SH3GL1 (IntAct) [PMID 10542231]; SH3GL2 (BioGRID) [PMID 18602463]; SH3GL3 (BioGRID) [PMID 18602463]; SLC2A12 (IntAct/BioGRID) [PMID 28514442, 33961781].
DNM3 interacts with SLC39A7 (BioGRID) [PMID 33961781]; SNX1 (IntAct/BioGRID) [PMID 26186194, 28514442, 33961781]; SNX2 (IntAct/BioGRID) [PMID 26186194, 28514442, 33961781]; SNX33 (BioGRID) [PMID 33961781]; SNX5 (IntAct/BioGRID) [PMID 26186194, 28514442, 33961781]; SNX6 (IntAct/BioGRID) [PMID 26186194, 28514442, 33961781]; SNX9 (IntAct/BioGRID) [PMID 28514442, 33961781, 35271311]; SPACA1 (BioGRID) [PMID 26186194]; SSUH2 (BioGRID) [PMID 33961781]; STUB1 (IntAct) [PMID 25036637]; TBC1D15 (BioGRID) [PMID 33961781]; TGM1 (BioGRID) [PMID 33961781]; THBS3 (BioGRID) [PMID 26186194]; THRB (IntAct/BioGRID) [PMID 28514442]; TMEM9 (BioGRID) [PMID 33961781]; TMEM9B (IntAct/BioGRID) [PMID 28514442, 33961781]; TP73 (BioGRID) [PMID 26186194]; TRIM67 (BioGRID) [PMID 36215168]; TSC22D2 (BioGRID) [PMID 33961781]; TTC1 (IntAct) [PMID 25036637]; TYROBP (BioGRID) [PMID 33961781]; VCP (BioGRID) [PMID 23383273]; VIRMA (BioGRID) [PMID 29507755]; ZBBX (IntAct/BioGRID) [PMID 28514442, 33961781]; ZBTB2 (BioGRID) [PMID 33301849].